Integrin alpha-5/beta-1 (ITGA5/B1)
Therapeutic Target Database, clinical trial target

Gene: ITGA5-ITGB1
Synonyms: alpha(5)beta(1) integrin; Alpha 5 beta 1 integrin
Class: Integrin
Function: binds to matrix macromolecules and proteinases and thereby stimulates angiogenesis. The interaction of VLA-5 with fibronectin plays an important role in regulating inflammatory cytokine production by human articular chondrocytes.

Drugs by highest clinical status
Phase 2: Volociximab; ATN-161 (antagonist)
Phase 1: AMEP (modulator)
Terminated: F-200 (inhibitor)
